respiratory metabolism: abnormal
Nakaseomyces glabratus CBS 138, Candida Genome Database phenotype annotations

Growth with energy derived from respiration; growth on a non-fermentable carbon source. Examples of non-fermentable carbon sources include glycerol, ethanol, and lactate.

Genes whose perturbation gives this phenotype (2):
- KSP1 (putative serine/threonine protein kinase KSP1): null, haploid, classical genetics, grows poorly on glycerol PMID:41718479
- UBP10 (ubiquitin-specific protease UBP10): null, haploid, classical genetics, higher mitochondrial ROS levels PMID:41481127
